GOBP_CELL_JUNCTION_MAINTENANCE
Homo sapiens, MSigDB 2026.2.Hs, GO biological process

cell junction maintenance

Exact source: GO:0034331

Members (61):
RIMS2, TANC2, KIFC3, C1QL1, PRTN3, PRICKLE1, PKP1, AFDN, INAVA, SHANK1, SYNGAP1, ITGB3, CSMD2, WHRN, MTSS1, CD177, GRN, PCLO, ERC1, DLG3, ERC2, CBLN1, C1QL2, DCTN1, DLG2,
CLDN3, KIRREL1, BSN, RIMS3, DLG1, F2R, PARD6A, CSF1R, CADM1, C1QTNF3, SDF4, CBLN3, OPHN1, RIMS1, APPL1, GIT1, RAPSN, CBLN4, CLDN1, C1QL3, DLG4, DSC1, DSP, CNTNAP1, TJP1,
CBLN2, SORT1, PLEKHA7, C1QL4, FERMT2, PPFIA2, NLGN2, CAMSAP3, F2RL1, PLXNA4, ARF6
